Organism: Homo sapiens
Source: KEA3, KinomeScan library
Content: kinases bound by a drug in KINOMEscan assays

Kinases bound (50):
- TIE1 (tyrosine kinase with immunoglobulin like and EGF like domains 1)
- MP2K5
- KPCD3
- BMPR2 (bone morphogenetic protein receptor type 2)
- STK36 (serine/threonine kinase 36)
- CSNK1D (casein kinase 1 delta)
- BRAF (B-Raf proto-oncogene, serine/threonine kinase)
- CDC42BPG (CDC42 binding protein kinase gamma)
- COQ8A (coenzyme Q8A)
- RIPK2 (receptor interacting serine/threonine kinase 2)
- CIT (citron rho-interacting serine/threonine kinase)
- SLK (STE20 like kinase)
- IRAK1 (interleukin 1 receptor associated kinase 1)
- RIOK2 (RIO kinase 2)
- HIPK1 (homeodomain interacting protein kinase 1)
- MINK1 (misshapen like kinase 1)
- ABL1 (ABL proto-oncogene 1, non-receptor tyrosine kinase)
- LCK (LCK proto-oncogene, Src family tyrosine kinase)
- ALK (ALK receptor tyrosine kinase)
- TGFBR1 (transforming growth factor beta receptor 1)
- RAF1 (Raf-1 proto-oncogene, serine/threonine kinase)
- EGFR (epidermal growth factor receptor)
- CSNK1A1 (casein kinase 1 alpha 1)
- NTRK3 (neurotrophic receptor tyrosine kinase 3)
- JAK1 (Janus kinase 1)
- M3K12
- ROCK2 (Rho associated coiled-coil containing protein kinase 2)
- HIPK4 (homeodomain interacting protein kinase 4)
- KGP2
- COQ8B (coenzyme Q8B)
- MAP4K4 (mitogen-activated protein kinase kinase kinase kinase 4)
- GAK (cyclin G associated kinase)
- ERBB3 (erb-b2 receptor tyrosine kinase 3)
- BMPR1B (bone morphogenetic protein receptor type 1B)
- EPHB6 (EPH receptor B6)
- MK09
- MAP3K19 (mitogen-activated protein kinase kinase kinase 19)
- TNIK (TRAF2 and NCK interacting kinase)
- HIPK2 (homeodomain interacting protein kinase 2)
- TGFBR2 (transforming growth factor beta receptor 2)
- PFCDPK1
- KPCD1
- MET (MET proto-oncogene, receptor tyrosine kinase)
- ERBB2 (erb-b2 receptor tyrosine kinase 2)
- CSNK1E (casein kinase 1 epsilon)
- LATS2 (large tumor suppressor kinase 2)
- STK10 (serine/threonine kinase 10)
- ACVR1B (activin A receptor type 1B)
- MAPK10 (mitogen-activated protein kinase 10)
- DDR1 (discoidin domain receptor tyrosine kinase 1)

Set: SB590885
